GO term: dendrite
Species: Xenopus tropicalis
Database: Gene Ontology annotations
Description: A neuron projection that has a short, tapering, morphology. Dendrites receive and integrate signals from other neurons or from sensory stimuli, and conduct nerve impulses towards the axon or the cell body. In most neurons, the impulse is conveyed from dendrites to axon via the cell body, but in some types of unipolar neuron, the impulse does not travel via the cell body.
Identifier: GO:0030425
Parent terms: is a neuron projection; part of dendritic tree
Child terms with annotated genes: dendrite membrane (22); dendritic spine (57); dendritic shaft (1); dendrite terminus (1); apical dendrite (1); dendritic filopodium (1); proximal dendrite (1)
Aspect: cellular component
Evidence codes: IBA biological aspect of ancestor; IEA electronic annotation; ISS sequence or structural similarity

Genes annotated directly (3):
- cpeb3 (cytoplasmic polyadenylation element binding protein 3): located in, ISS; IEA
- fmr1 (fragile X messenger ribonucleoprotein 1): located in, ISS; IEA
- pi4k2a (phosphatidylinositol 4-kinase type 2 alpha): located in, ISS; IEA

Genes annotated directly: located in, IEA (72):
adcy8, alcam, amigo1, arhgap44, asic1, bace1, cacna1c, casc3, clstn1, clstn2, cttn, cyp46a1, cyp46a1.2, cyp46a1.3, cyp46a1.4, cyp46a1.6, dhx36, dner, elavl4, elovl5, farp1, gabbr1, gabra2, glra1, glrb,
gopc, gper1, grm1, grm2, grm5, il1rapl1, kcnb1, kcnd2, kcnd3, kcnk1, kcnk6, kcnk7, kif21a, kif21b, lamp5, lrfn3, lrp2, mapk8ip3, mark1, mark2, mark3, mark4, mpdz, myo1d, n4bp3,
neurl1, ngdn, nr1d1, nsg1, ophn1, oprm1, palm, palmd, pcdh8, pcdh8.2, pcdh8l, prkcg, rgs8, samd4a, samd4b, sgce, snx14, sorcs2, syndig1, trim9, ubxn2a, uri1

Genes annotated directly: located in, IEA | is active in, IBA (9):
abitram, calb2, dbn1, dbnl, ephb1, ephb3, gphn, htr2a, kcnb2

Genes annotated directly: is active in, IBA (93):
- adgrb1 (adhesion G protein-coupled receptor B1)
- adora1 (adenosine A1 receptor)
- adora3 (adenosine A3 receptor gene 1)
- adora3.2 (adenosine A3 receptor gene 2)
- als2 (ALS2, alsin Rho guanine nucleotide exchange factor)
- brinp1 (bone morphogenetic protein/retinoic acid inducible neural-specific 1)
- brinp2 (BMP/retinoic acid inducible neural specific 2)
- brinp3 (bone morphogenetic protein/retinoic acid inducible neural-specific 3)
- calb1 (calbindin 1)
- chrm1 (cholinergic receptor, muscarinic 1)
- chrm2 (cholinergic receptor, muscarinic 2)
- chrm3 (cholinergic receptor, muscarinic 3)
- chrm4 (cholinergic receptor, muscarinic 4)
- chrm5 (cholinergic receptor, muscarinic 5)
- cnih3 (cornichon family AMPA receptor auxiliary protein 3)
- comt (catechol-O-methyltransferase)
- comt.2 (catechol-O-methyltransferase gene 2)
- cript (CXXC repeat containing interactor of PDZ3 domain)
- epha2 (EPH receptor A2)
- epha3 (EPH receptor A3)
- epha4 (EPH receptor A4)
- epha5 (EPH receptor A5)
- epha6 (EPH receptor A6)
- epha7 (EPH receptor A7)
- epha8 (EPH receptor A8)
- ephb2 (EPH receptor B2)
- ephb4 (EPH receptor B4)
- fbxl7 (F-box and leucine-rich repeat protein 7)
- hap1 (huntingtin-associated protein 1)
- hcn1 (hyperpolarization activated cyclic nucleotide gated potassium channel 1)
- hcn2 (hyperpolarization activated cyclic nucleotide gated potassium channel 2)
- hcn4 (hyperpolarization activated cyclic nucleotide gated potassium channel 4)
- homer1 (homer scaffold protein 1)
- homer2 (homer scaffold protein 2)
- homer3 (homer scaffold protein 3)
- hrh1 (histamine receptor H1)
- hrh2 (histamine receptor H2)
- hrh4.d1 (histamine receptor H4 gene d1)
- hrh4.e1 (histamine receptor H4 gene e1)
- hrh4.f1 (histamine receptor H4 gene f1)
- hrh4.f2 (histamine receptor H4 gene f2)
- hrh4.f5 (histamine receptor H4 gene f5)
- hrh4.f6 (histamine receptor H4 gene f6)
- hrh4.f7 (histamine receptor H4 gene f7)
- hrh4.g1 (histamine receptor H4 gene g1)
- hrh4.g3 (histamine receptor H4 gene g3)
- htr1e (5-hydroxytryptamine (serotonin) receptor 1E, G protein-coupled)
- htr1f (5-hydroxytryptamine (serotonin) receptor 1F, G protein-coupled)
- htr2b (5-hydroxytryptamine (serotonin) receptor 2B, G protein-coupled)
- htr2c (5-hydroxytryptamine (serotonin) receptor 2C, G protein-coupled)
- htr6 (5-hydroxytryptamine (serotonin) receptor 6, G protein-coupled)
- htt (huntingtin)
- kcna1 (potassium channel, voltage gated shaker related subfamily A, member 1)
- kcna2 (potassium channel, voltage gated shaker related subfamily A, member 2)
- kndc1 (kinase non-catalytic C-lobe domain (KIND) containing 1)
- LOC100135405 (uncharacterized LOC100135405)
- LOC100488704
- LOC100489755 (adenosine receptor A2b-like)
- LOC100494476 (rhodopsin, GQ-coupled a)
- LOC100494929 (ephrin type-A receptor 3)
- LOC100496115 (trace amine-associated receptor 1)
- LOC100497949 (trace amine-associated receptor 4)
- LOC101734770 (mucin-2-like)
- LOC108645842
- LOC116411746 (histamine H3 receptor-like)
- LOC116411747 (histamine H3 receptor-like)
- LOC116411748 (histamine H3 receptor-like)
- LOC116411749 (histamine H3 receptor-like)
- magi2 (membrane associated guanylate kinase, WW and PDZ domain containing 2)
- map1a (microtubule associated protein 1A)
- map1b (microtubule associated protein 1B)
- map1s (microtubule associated protein 1S)
- npff (neuropeptide FF-amide peptide precursor)
- phaf1 (phagophore assembly factor 1)
- ppp1r9a (protein phosphatase 1 regulatory subunit 9A)
- ppp1r9al (protein phosphatase 1 regulatory subunit 9A like)
- ppp1r9b (protein phosphatase 1 regulatory subunit 9B)
- prss12 (serine protease 12)
- rufy3 (RUN and FYVE domain containing 3)
- sarm1 (sterile alpha and TIR motif containing 1)
- scgn (secretagogin, EF-hand calcium binding protein)
- slc5a7 (solute carrier family 5 (sodium/choline cotransporter), member 7)
- smo (smoothened, frizzled class receptor)
- sorbs2 (sorbin and SH3 domain containing 2)
- spg11 (SPG11, spatacsin vesicle trafficking associated)
- strn (striatin)
- strn3 (striatin 3)
- thy1 (Thy-1 cell surface antigen)
- tmem266 (transmembrane protein 266)
- trak1 (trafficking protein, kinesin binding 1)
- trak2 (trafficking protein, kinesin binding 2)
- XB1010847 [provisional]
- zng1a (Zn regulated GTPase metalloprotein activator 1A)

Further genes annotated to more specific terms (54):
- gria1 (glutamate receptor, ionotropic, AMPA 1)
- apba3 (amyloid beta (A4) precursor protein-binding, family A, member 3)
- tanc2 (tetratricopeptide repeat, ankyrin repeat and coiled-coil containing 2)
- abhd17c (abhydrolase domain containing 17C)
- tenm2 (teneurin transmembrane protein 2)
- abhd17b (abhydrolase domain containing 17B)
- gigyf2 (GRB10 interacting GYF protein 2)
- pdlim4 (PDZ and LIM domain 4)
- shisa8 (shisa family member 8)
- sez6 (seizure related 6 homolog)
- cttnbp2 (cortactin binding protein 2)
- gabra1 (gamma-aminobutyric acid (GABA) A receptor, alpha 1)
- nos1 (nitric oxide synthase 1)
- LOC100497714 (potassium voltage-gated channel subfamily C member 1)
- kcna4 (potassium voltage-gated channel subfamily A member 4)
- bcr (BCR, RhoGEF and GTPase activating protein)
- gabra3 (gamma-aminobutyric acid (GABA) A receptor, alpha 3)
- gabra5 (gamma-aminobutyric acid (GABA) A receptor, alpha 5)
- kcnc2 (potassium channel, voltage gated Shaw related subfamily C, member 2)
- dagla (diacylglycerol lipase, alpha)
- shisa6 (shisa family member 6)
- shank2 (SH3 and multiple ankyrin repeat domains 2)
- grik5l (glutamate ionotropic receptor kainate type subunit 5 like)
- atp6ap2 (ATPase, H+ transporting, lysosomal accessory protein 2)
- rph3a (rabphilin 3A)
- rhoa (ras homolog family member A)
- shank3 (SH3 and multiple ankyrin repeat domains 3)
- gria4 (glutamate receptor, ionotropic, AMPA 4)
- shisa9 (shisa family member 9)
- grid1 (glutamate receptor, ionotropic, delta 1)
- grid2 (glutamate receptor, ionotropic, delta 2)
- clcn2 (chloride voltage-gated channel 2)
- gria3 (glutamate receptor, ionotropic, AMPA 3)
- lzts1 (leucine zipper, putative tumor suppressor 1)
- abhd17a (abhydrolase domain containing 17A)
- apba2 (amyloid beta (A4) precursor protein-binding, family A, member 2)
- apba1 (amyloid beta (A4) precursor protein-binding, family A, member 1)
- cobl (cordon-bleu WH2 repeat protein)
- kcnd1 (potassium channel, voltage gated Shal related subfamily D, member 1)
- gpm6a (glycoprotein M6A)
- gabra6 (gamma-aminobutyric acid (GABA) A receptor, alpha 6)
- pten (phosphatase and tensin homolog)
- trpv1 (transient receptor potential cation channel, subfamily V, member 1)
- ntrk2 (neurotrophic receptor tyrosine kinase 2)
- shisa7 (shisa family member 7)
- abr (ABR, RhoGEF and GTPase activating protein)
- kcnc4 (potassium channel, voltage gated Shaw related subfamily C, member 4)
- kcnc1 (potassium channel, voltage gated Shaw related subfamily C, member 1)
- frmpd4 (FERM and PDZ domain containing 4)
- gria2 (glutamate receptor, ionotropic, AMPA 2)
- gabrg3 (gamma-aminobutyric acid (GABA) A receptor, gamma 3)
- lzts3 (leucine zipper, putative tumor suppressor family member 3)
- shank1 (SH3 and multiple ankyrin repeat domains 1)
- gabrg2 (gamma-aminobutyric acid (GABA) A receptor, gamma 2)
